Organism: Homo sapiens
Source: Enrichr library ARCHS4 TFs Coexp
Set type: genes whose expression correlates most with the named gene across public RNA-seq samples
Resource: http://amp.pharm.mssm.edu/archs4

Genes (299):
SMARCE1P3, DPPA3P2, ZNF280A, NPM2, GTF3C4, BTN1A1, TUBBP5, PRAMEF15, SERTAD1, ZSCAN12, OR2B6, SSX4B, U91328.2, MTMR3, KRT18P57, DCAF4L1, CDR2, ZSCAN5B, ETF1P1, SLCO1B7, REC114, TPRX1, SLC19A2, SSX2, PRAMEF20,
HNRNPCL1, HORMAD1, OXNAD1, TUBB8P7, ZP2, RP11-341D18.2, FAM151A, PRAMEF6, RP3-454G6.2, OCLN, PRAMEF19, SLC6A5, CTC-260E6.9, ZP3, PRAMEF5, PRAMEF22, CCNB1IP1P1, SBNO1, H1-8, ZNF577, SLC38A8, C2orf69, AC008264.4, ZNF235, H1-1,
SPDYC, RP11-434I12.5, NLRP5, NRBF2, AC026248.1, CPEB1, CTC-412M14.5, TUBB8P8, FOXR1, PRAMEF4, RP3-477O4.5, BECN2, PDE6C, RP11-88I21.1, TOPORS, RBMY1A1, FNDC7, TEX19, PDCL3, PPRC1, ZNF143, AURKC, ZNF840P, PCF11, GINS3,
CCNYL1, MTF1, ZIM3, SIAH1, NLRP4, DCLRE1B, TUBB8P9, TUBB8B, PRAMEF17, RP11-257K9.8, ARL4D, RP11-361M10.3, SPMIP9, MED26, CFAP58, MKRN6P, CRBN, RPS15AP36, CTSV, BRDT, TECTA, CCNB1, DUXA, PRAMEF11, UQCC4,
GTF2A1L, AC005682.6, MBD3L3, CWC25, PABPN1L, ACTL8, RP11-1217F2.22, ZNF676, RFPL4A, DCAF4L2, H1-12P, TPRXL, NOC2LP2, BAG4, TAS1R1, KHDC1L, PPTC7, AMD1, C1DP2, KLF10, RAB6C-AS1, TLE6, RBBP6, H4C8, RPL22P19,
TPRX2, ABCC6P1, DPPA2, ODC1, ZNF679, RBM46, PRAMEF25, HSBP1L1, DMRTB1, MICD, PRAMEF26, EIF5, OOSP2, ASS1P12, TDRKH, PDZD11, HLA-W, ZNF90P2, MKRN4P, BIK, DDX43, PRAMEF8, CTD-2666L21.1, SERTAD3, DYNLT2,
YRDC, AC108039.3, PAPSS1, RP11-473O4.1, IL17B, RP11-265D19.6, HYLS1, DPH3, ZNF723, DUXB, KHDC1P1, PCBP2P1, PROSER1, ZNF830, POLR1HASP, HNRNPCL4, AK3P3, HNRNPCL2, TCL1A, PAPOLG, H2BC21, CTB-25J19.1, AL137860.1, KLF17, GPBP1,
ASTL, RFPL4B, PABPC1P7, GEMIN5, VN2R19P, BMP15, ZNF705D, ACCSL, TRIM77, RP11-26J3.4, ATP1B3P1, C11orf40, AL135745.1, SNAI1P1, MFSD2A, TAFA4, MBD3L2, OPN1SW, PKD1L3, TRIM53AP, CTD-2540L5.9, GRIA3, ZNF727, TUBB7P, TUBB8,
ZSCAN4, C1orf52, RP11-482L11.1, KHDC3L, RRP8, MIPEPP3, PRAMEF9, PRSS58, CDK7, DPRX, LTN1, TRIM60, ZBTB1, FAM162B, CCNE1, RP13-638C3.6, RP11-78F17.3, RP11-432M8.17, RP1-253B10.1, RP13-93L13.1, LEUTX, DPPA3, PRAMEF18, NLRP13, DNAJC15,
SPATA2, SPTY2D1, ZFPM2, OOEP, AC078899.3, RP11-20I20.1, HNRNPCL3, NLRP9, H2BC8, H4C10P, PSMB8, RP11-1137G4.4, PRAMEF12, YPEL2, TUBB8P10, ZNF296, BOLA3P4, GATA6, RPL19P20, EBLN1, ZNF77, GDF9, GIP, STMN1P1, PYDC1,
HDGFL1, GPATCH3, RP11-402P6.15, OSER1, PRAMEF1, PRAMEF14, RNF17, EIF4E1B, ALG1L15P, SOX15, TEX14, RP11-561N12.2, FAM220A, EZHIP, DAZL, MAJIN, CYP2AB1P, PRAMEF27, ARGFX, ZNF534, ZAR1, BNIP3P18, ACTG1P1, COL24A1, TRIM75,
ZP4, ARB2BP, FAM228A, C19orf67, RP1-34B20.4, RPS3P2, SSX2B, IKZF4, NAA11, GPHA2, TRIM69, ABCF2, ZNF735, TAS2R20, AC008810.1, HNRNPA1P72, SSX4, ZNF394, DPPA5, PADI6, RPL35AP23, RP11-554D14.4, ZP1, RP11-681L4.2

Set: ZNF597 human tf ARCHS4 coexpression
